Gene set: PMC2872883__F3
Species: Homo sapiens
Database: Harmonizome dataset PFOCR Pathway Figure Associations 2024
Description: Small cell lung cancer (Pathway Figure Optical Character Recognition, )
Study: PMC2872883
Link: https://pfocr.wikipathways.org/figures/PMC2872883__F3.html
Set type: pathway
Association: protein-pathway associations extracted from figures in published literature
Measurement: association by literature curation

Genes (16):
AKT3, BCL2L1, BIRC2, BIRC3, CCND1, IKBKB, NFKB1, NOS3, PIK3CA, PTGS2, PTK2, RELA, TRA, TRAF1, TRAF3, TRAF6
